Organism: Homo sapiens
Source: Harmonizome dataset Kinase Library Serine Threonine Kinome Atlas
Set type: kinase
Association: substrate-kinase associations from high-thorughput phosphoproteomics data
Measurement: protein phosphorylation by PSPA

Genes (100):
RPS6KA4, CROCC, N4BP3, PLAGL2, CHAMP1, NECAB2, BBC3, ARHGEF40, FOXL2, TANC1, ERBB2, EPS8L3, HUWE1, SOX15, TSC22D4, IRS2, RGL3, GFI1, ATN1, LIN37, MT-ATP8, PROB1, MTSS2, IRAK1, PRKAG2,
RILP, GPSM3, STAC2, SRP72, ZNF444, CEP89, ZMYM2, RBL1, RBL2, SEMA4C, CAPN3, TXNRD3, MON1B, SELENON, AFDN, LRFN4, INO80B, COL1A1, RABEPK, DTX1, PLEKHA4, FLJ22184, C2CD3, SASH1, PRRC2A,
PHACTR4, NFATC4, ISL2, AUP1, DRD4, ATAD2, AGGF1, ZNF628, ZFPM1, KLRG2, CDT1, FBXO46, SAMD1, MAPT, COL14A1, MAP1A, ADCY6, NHSL3, BCL2L11, FANCG, MTX1, AFF2, TMEM94, TEAD3, SRCAP,
MAP3K11, FOXO3, DIDO1, PPP1R37, KCTD2, MSL1, STK32C, MAST3, RETREG1, MTCL1, CHD4, FAM117A, ITPKA, TNRC18, GAB2, SRRM2, CCSAP, SIPA1L3, TAF3, LSR, BAG3, ZNF385A, KANK3, PRAM1, LARP1

Gene list: CDK19
cyclin-dependent kinase 19. This gene encodes a protein that is one of the components of the Mediator co-activator complex. The Mediator complex is a multi-protein complex required for transcriptional activation by DNA binding transcription factors of genes transcribed by RNA polymerase II. The protein encoded by this gene is similar to cyclin-dependent kinase 8 which can also be a component of the Mediator complex. Alternative splicing results in multiple transcript variants encoding distinct isoforms. [provided by RefSeq, Jul 2014] (NCBI Entrez Gene Database, 23097)
